# mestome sheath, leaf (part 1 of 2)

Organism: Oryza sativa
Source: Plant Cell Marker DataBase
Tissue: leaf

Markers, experimental evidence (1):
- LOC4349501 (inactive poly [ADP-ribose] polymerase RCD1): PMID 30151833

Markers, scrna-seq evidence (3419):
LOC_Os01g01040, LOC_Os01g01369, LOC_Os01g01450, LOC_Os01g01620, LOC_Os01g01660, LOC_Os01g01700, LOC_Os01g01870, LOC_Os01g01970, LOC_Os01g02010, LOC_Os01g02139, LOC_Os01g02150, LOC_Os01g02200, LOC_Os01g02290, LOC_Os01g02300, LOC_Os01g02390, LOC_Os01g02900, LOC_Os01g02930, LOC_Os01g03330, LOC_Os01g03340, LOC_Os01g03360, LOC_Os01g03390, LOC_Os01g03530, LOC_Os01g03680, LOC_Os01g03740, LOC_Os01g03750,
LOC_Os01g03760, LOC_Os01g03890, LOC_Os01g03914, LOC_Os01g03980, LOC_Os01g04020, LOC_Os01g04050, LOC_Os01g04190, LOC_Os01g04260, LOC_Os01g04330, LOC_Os01g04350, LOC_Os01g04360, LOC_Os01g04370, LOC_Os01g04380, LOC_Os01g04620, LOC_Os01g04800, LOC_Os01g04814, LOC_Os01g04830, LOC_Os01g04930, LOC_Os01g04950, LOC_Os01g05060, LOC_Os01g05064, LOC_Os01g05090, LOC_Os01g05490, LOC_Os01g05610, LOC_Os01g05650,
LOC_Os01g05660, LOC_Os01g05670, LOC_Os01g05830, LOC_Os01g05840, LOC_Os01g05900, LOC_Os01g05960, LOC_Os01g06220, LOC_Os01g06460, LOC_Os01g06560, LOC_Os01g06580, LOC_Os01g06590, LOC_Os01g06600, LOC_Os01g06640, LOC_Os01g06740, LOC_Os01g07200, LOC_Os01g07370, LOC_Os01g07390, LOC_Os01g07420, LOC_Os01g07520, LOC_Os01g07720, LOC_Os01g07960, LOC_Os01g07970, LOC_Os01g08380, LOC_Os01g08410, LOC_Os01g08660,
LOC_Os01g08670, LOC_Os01g08760, LOC_Os01g08860, LOC_Os01g09000, LOC_Os01g09030, LOC_Os01g09080, LOC_Os01g09120, LOC_Os01g09220, LOC_Os01g09300, LOC_Os01g09550, LOC_Os01g09620, LOC_Os01g09670, LOC_Os01g09770, LOC_Os01g09830, LOC_Os01g09880, LOC_Os01g10010, LOC_Os01g10250, LOC_Os01g10340, LOC_Os01g10440, LOC_Os01g10580, LOC_Os01g10830, LOC_Os01g10950, LOC_Os01g11240, LOC_Os01g11414, LOC_Os01g11600,
LOC_Os01g11900, LOC_Os01g12000, LOC_Os01g12100, LOC_Os01g12160, LOC_Os01g12190, LOC_Os01g12464, LOC_Os01g12650, LOC_Os01g12730, LOC_Os01g12750, LOC_Os01g12830, LOC_Os01g13030, LOC_Os01g13060, LOC_Os01g13370, LOC_Os01g13420, LOC_Os01g13660, LOC_Os01g13770, LOC_Os01g13950, LOC_Os01g14020, LOC_Os01g14070, LOC_Os01g14440, LOC_Os01g14670, LOC_Os01g14850, LOC_Os01g14880, LOC_Os01g15010, LOC_Os01g15260,
LOC_Os01g15270, LOC_Os01g15320, LOC_Os01g15470, LOC_Os01g15630, LOC_Os01g15770, LOC_Os01g15830, LOC_Os01g15900, LOC_Os01g16030, LOC_Os01g16140, LOC_Os01g16146, LOC_Os01g16152, LOC_Os01g16170, LOC_Os01g16190, LOC_Os01g16350, LOC_Os01g16430, LOC_Os01g16640, LOC_Os01g16890, LOC_Os01g16960, LOC_Os01g17150, LOC_Os01g17170, LOC_Os01g17330, LOC_Os01g18050, LOC_Os01g18080, LOC_Os01g18100, LOC_Os01g18120,
LOC_Os01g19330, LOC_Os01g19450, LOC_Os01g19800, LOC_Os01g19820, LOC_Os01g20930, LOC_Os01g20980, LOC_Os01g21160, LOC_Os01g21250, LOC_Os01g21310, LOC_Os01g21960, LOC_Os01g22249, LOC_Os01g22510, LOC_Os01g22630, LOC_Os01g22990, LOC_Os01g24030, LOC_Os01g24070, LOC_Os01g24480, LOC_Os01g25065, LOC_Os01g25540, LOC_Os01g25560, LOC_Os01g26070, LOC_Os01g27140, LOC_Os01g27150, LOC_Os01g27230, LOC_Os01g27580,
LOC_Os01g29280, LOC_Os01g29469, LOC_Os01g29804, LOC_Os01g31580, LOC_Os01g31690, LOC_Os01g31980, LOC_Os01g32080, LOC_Os01g32380, LOC_Os01g32670, LOC_Os01g32750, LOC_Os01g32780, LOC_Os01g32920, LOC_Os01g33020, LOC_Os01g33050, LOC_Os01g34390, LOC_Os01g34480, LOC_Os01g34700, LOC_Os01g35040, LOC_Os01g35580, LOC_Os01g35990, LOC_Os01g36070, LOC_Os01g36460, LOC_Os01g36840, LOC_Os01g37040, LOC_Os01g37350,
LOC_Os01g37960, LOC_Os01g37980, LOC_Os01g38480, LOC_Os01g38510, LOC_Os01g38530, LOC_Os01g38580, LOC_Os01g39000, LOC_Os01g39260, LOC_Os01g39330, LOC_Os01g39790, LOC_Os01g40070, LOC_Os01g40200, LOC_Os01g40260, LOC_Os01g40280, LOC_Os01g40290, LOC_Os01g40310, LOC_Os01g40330, LOC_Os01g40430, LOC_Os01g40580, LOC_Os01g40690, LOC_Os01g41010, LOC_Os01g41220, LOC_Os01g41240, LOC_Os01g41550, LOC_Os01g41710,
LOC_Os01g41730, LOC_Os01g41900, LOC_Os01g42010, LOC_Os01g42370, LOC_Os01g42380, LOC_Os01g42410, LOC_Os01g42470, LOC_Os01g42520, LOC_Os01g42830, LOC_Os01g42860, LOC_Os01g42880, LOC_Os01g43020, LOC_Os01g43080, LOC_Os01g43420, LOC_Os01g43540, LOC_Os01g43580, LOC_Os01g43700, LOC_Os01g43844, LOC_Os01g43870, LOC_Os01g43895, LOC_Os01g44040, LOC_Os01g44210, LOC_Os01g44960, LOC_Os01g45110, LOC_Os01g45200,
LOC_Os01g45250, LOC_Os01g45274, LOC_Os01g45380, LOC_Os01g45720, LOC_Os01g45730, LOC_Os01g45750, LOC_Os01g46380, LOC_Os01g46570, LOC_Os01g46750, LOC_Os01g46980, LOC_Os01g47070, LOC_Os01g47080, LOC_Os01g47262, LOC_Os01g47330, LOC_Os01g47460, LOC_Os01g47490, LOC_Os01g47680, LOC_Os01g47690, LOC_Os01g47730, LOC_Os01g47760, LOC_Os01g47780, LOC_Os01g48280, LOC_Os01g48370, LOC_Os01g48444, LOC_Os01g48690,
LOC_Os01g48830, LOC_Os01g48910, LOC_Os01g48960, LOC_Os01g49000, LOC_Os01g49350, LOC_Os01g49710, LOC_Os01g49720, LOC_Os01g49770, LOC_Os01g49900, LOC_Os01g49920, LOC_Os01g50100, LOC_Os01g50160, LOC_Os01g50200, LOC_Os01g50750, LOC_Os01g50820, LOC_Os01g50840, LOC_Os01g50910, LOC_Os01g51120, LOC_Os01g51200, LOC_Os01g51430, LOC_Os01g51670, LOC_Os01g51770, LOC_Os01g52060, LOC_Os01g52110, LOC_Os01g52214,
LOC_Os01g52730, LOC_Os01g53079, LOC_Os01g53140, LOC_Os01g53260, LOC_Os01g53350, LOC_Os01g53420, LOC_Os01g53520, LOC_Os01g53710, LOC_Os01g53920, LOC_Os01g53990, LOC_Os01g54080, LOC_Os01g54100, LOC_Os01g54190, LOC_Os01g54340, LOC_Os01g54420, LOC_Os01g54540, LOC_Os01g54620, LOC_Os01g54670, LOC_Os01g54700, LOC_Os01g54730, LOC_Os01g55150, LOC_Os01g55270, LOC_Os01g55340, LOC_Os01g55370, LOC_Os01g55510,
LOC_Os01g55570, LOC_Os01g55590, LOC_Os01g55720, LOC_Os01g55780, LOC_Os01g55799, LOC_Os01g55830, LOC_Os01g56080, LOC_Os01g56220, LOC_Os01g56240, LOC_Os01g56270, LOC_Os01g56420, LOC_Os01g56450, LOC_Os01g56470, LOC_Os01g56570, LOC_Os01g56630, LOC_Os01g56680, LOC_Os01g56790, LOC_Os01g56880, LOC_Os01g56890, LOC_Os01g57030, LOC_Os01g57040, LOC_Os01g57073, LOC_Os01g57420, LOC_Os01g57460, LOC_Os01g57470,
LOC_Os01g57740, LOC_Os01g57840, LOC_Os01g57854, LOC_Os01g57958, LOC_Os01g57960, LOC_Os01g57968, LOC_Os01g58000, LOC_Os01g58020, LOC_Os01g58022, LOC_Os01g58024, LOC_Os01g58039, LOC_Os01g58049, LOC_Os01g58140, LOC_Os01g58150, LOC_Os01g58220, LOC_Os01g58310, LOC_Os01g58335, LOC_Os01g58350, LOC_Os01g58580, LOC_Os01g58730, LOC_Os01g59060, LOC_Os01g59130, LOC_Os01g59150, LOC_Os01g59440, LOC_Os01g59680,
LOC_Os01g59690, LOC_Os01g60270, LOC_Os01g60410, LOC_Os01g60600, LOC_Os01g60860, LOC_Os01g61044, LOC_Os01g61060, LOC_Os01g61080, LOC_Os01g61160, LOC_Os01g61440, LOC_Os01g61500, LOC_Os01g61670, LOC_Os01g61680, LOC_Os01g61720, LOC_Os01g61780, LOC_Os01g61880, LOC_Os01g61940, LOC_Os01g62060, LOC_Os01g62130, LOC_Os01g62190, LOC_Os01g62260, LOC_Os01g62300, LOC_Os01g62420, LOC_Os01g62430, LOC_Os01g62480,
LOC_Os01g62610, LOC_Os01g62620, LOC_Os01g62760, LOC_Os01g62850, LOC_Os01g62870, LOC_Os01g62980, LOC_Os01g63060, LOC_Os01g63210, LOC_Os01g63580, LOC_Os01g63690, LOC_Os01g63770, LOC_Os01g63890, LOC_Os01g64120, LOC_Os01g64170, LOC_Os01g64250, LOC_Os01g64470, LOC_Os01g64520, LOC_Os01g64540, LOC_Os01g64640, LOC_Os01g64650, LOC_Os01g64780, LOC_Os01g64860, LOC_Os01g64930, LOC_Os01g64970, LOC_Os01g65090,
LOC_Os01g65094, LOC_Os01g65330, LOC_Os01g65630, LOC_Os01g65690, LOC_Os01g65700, LOC_Os01g65780, LOC_Os01g66010, LOC_Os01g66130, LOC_Os01g66150, LOC_Os01g66190, LOC_Os01g66200, LOC_Os01g66250, LOC_Os01g66270, LOC_Os01g66330, LOC_Os01g66420, LOC_Os01g66544, LOC_Os01g66900, LOC_Os01g66940, LOC_Os01g66970, LOC_Os01g66990, LOC_Os01g67090, LOC_Os01g67500, LOC_Os01g67560, LOC_Os01g67850, LOC_Os01g67860,
LOC_Os01g67950, LOC_Os01g68060, LOC_Os01g68300, LOC_Os01g68480, LOC_Os01g68589, LOC_Os01g68650, LOC_Os01g68680, LOC_Os01g68700, LOC_Os01g68770, LOC_Os01g68860, LOC_Os01g68950, LOC_Os01g69050, LOC_Os01g69080, LOC_Os01g69100, LOC_Os01g69110, LOC_Os01g69230, LOC_Os01g69250, LOC_Os01g69870, LOC_Os01g69920, LOC_Os01g69950, LOC_Os01g70020, LOC_Os01g70080, LOC_Os01g70100, LOC_Os01g70110, LOC_Os01g70140,
LOC_Os01g70180, LOC_Os01g70190, LOC_Os01g70320, LOC_Os01g70470, LOC_Os01g70790, LOC_Os01g70820, LOC_Os01g70930, LOC_Os01g70950, LOC_Os01g71010, LOC_Os01g71050, LOC_Os01g71090, LOC_Os01g71262, LOC_Os01g71280, LOC_Os01g71310, LOC_Os01g71980, LOC_Os01g72000, LOC_Os01g72080, LOC_Os01g72130, LOC_Os01g72290, LOC_Os01g72320, LOC_Os01g72430, LOC_Os01g72490, LOC_Os01g72530, LOC_Os01g72610, LOC_Os01g72690,
LOC_Os01g72710, LOC_Os01g72900, LOC_Os01g72950, LOC_Os01g72970, LOC_Os01g73120, LOC_Os01g73200, LOC_Os01g73230, LOC_Os01g73234, LOC_Os01g73300, LOC_Os01g73310, LOC_Os01g73570, LOC_Os01g73620, LOC_Os01g73670, LOC_Os01g73770, LOC_Os01g73890, LOC_Os01g73960, LOC_Os01g73970, LOC_Os01g73990, LOC_Os01g74200, LOC_Os01g74250, LOC_Os01g74300, LOC_Os01g74350, LOC_Os01g74650, LOC_Os02g01170, LOC_Os02g01340,
LOC_Os02g01360, LOC_Os02g01510, LOC_Os02g01790, LOC_Os02g01960, LOC_Os02g02340, LOC_Os02g02410, LOC_Os02g02480, LOC_Os02g02690, LOC_Os02g02700, LOC_Os02g02720, LOC_Os02g02730, LOC_Os02g02780, LOC_Os02g02840, LOC_Os02g02860, LOC_Os02g02890, LOC_Os02g02940, LOC_Os02g03010, LOC_Os02g03100, LOC_Os02g03110, LOC_Os02g03130, LOC_Os02g03330, LOC_Os02g03560, LOC_Os02g03700, LOC_Os02g03710, LOC_Os02g03840,
LOC_Os02g03860, LOC_Os02g04130, LOC_Os02g04170, LOC_Os02g04250, LOC_Os02g04369, LOC_Os02g04450, LOC_Os02g04460, LOC_Os02g04490, LOC_Os02g05030, LOC_Os02g05320, LOC_Os02g05330, LOC_Os02g05480, LOC_Os02g05630, LOC_Os02g05680, LOC_Os02g05710, LOC_Os02g05744, LOC_Os02g05930, LOC_Os02g06090, LOC_Os02g06430, LOC_Os02g06584, LOC_Os02g06910, LOC_Os02g07060, LOC_Os02g07110, LOC_Os02g07160, LOC_Os02g07200,
LOC_Os02g07260, LOC_Os02g07410, LOC_Os02g07480, LOC_Os02g07690, LOC_Os02g07820, LOC_Os02g07910, LOC_Os02g07930, LOC_Os02g07980, LOC_Os02g08230, LOC_Os02g08364, LOC_Os02g08420, LOC_Os02g08440, LOC_Os02g08480, LOC_Os02g08490, LOC_Os02g08540, LOC_Os02g09060, LOC_Os02g09460, LOC_Os02g09480, LOC_Os02g09490, LOC_Os02g09590, LOC_Os02g09610, LOC_Os02g09810, LOC_Os02g09960, LOC_Os02g09990, LOC_Os02g10070,
LOC_Os02g10080, LOC_Os02g10200, LOC_Os02g10290, LOC_Os02g10310, LOC_Os02g10390, LOC_Os02g10440, LOC_Os02g10480, LOC_Os02g10500, LOC_Os02g10510, LOC_Os02g10520, LOC_Os02g10720, LOC_Os02g10780, LOC_Os02g10810, LOC_Os02g11070, LOC_Os02g11720, LOC_Os02g11859, LOC_Os02g12310, LOC_Os02g12870, LOC_Os02g12900, LOC_Os02g13060, LOC_Os02g13100, LOC_Os02g13300, LOC_Os02g13370, LOC_Os02g13380, LOC_Os02g13600,
LOC_Os02g14480, LOC_Os02g14760, LOC_Os02g15020, LOC_Os02g15230, LOC_Os02g15640, LOC_Os02g15870, LOC_Os02g15900, LOC_Os02g15930, LOC_Os02g16490, LOC_Os02g16500, LOC_Os02g16620, LOC_Os02g17000, LOC_Os02g17090, LOC_Os02g17150, LOC_Os02g17250, LOC_Os02g17280, LOC_Os02g17320, LOC_Os02g17534, LOC_Os02g17640, LOC_Os02g18410, LOC_Os02g19140, LOC_Os02g19770, LOC_Os02g20850, LOC_Os02g20860, LOC_Os02g21040,
LOC_Os02g21250, LOC_Os02g21260, LOC_Os02g21280, LOC_Os02g21430, LOC_Os02g21460, LOC_Os02g21920, LOC_Os02g22480, LOC_Os02g22650, LOC_Os02g24598, LOC_Os02g24642, LOC_Os02g25060, LOC_Os02g25780, LOC_Os02g25900, LOC_Os02g26700, LOC_Os02g26770, LOC_Os02g26790, LOC_Os02g26794, LOC_Os02g26810, LOC_Os02g26860, LOC_Os02g27030, LOC_Os02g27220, LOC_Os02g27480, LOC_Os02g29340, LOC_Os02g29530, LOC_Os02g29550,
LOC_Os02g30050, LOC_Os02g30210, LOC_Os02g30310, LOC_Os02g30320, LOC_Os02g30460, LOC_Os02g30624, LOC_Os02g30730, LOC_Os02g30810, LOC_Os02g31030, LOC_Os02g31080, LOC_Os02g31100, LOC_Os02g31867, LOC_Os02g31874, LOC_Os02g32120, LOC_Os02g32250, LOC_Os02g32350, LOC_Os02g32450, LOC_Os02g32469, LOC_Os02g32490, LOC_Os02g32520, LOC_Os02g32580, LOC_Os02g32840, LOC_Os02g32970, LOC_Os02g33000, LOC_Os02g33060,
LOC_Os02g33070, LOC_Os02g33110, LOC_Os02g33180, LOC_Os02g33330, LOC_Os02g33430, LOC_Os02g33450, LOC_Os02g33550, LOC_Os02g33590, LOC_Os02g33680, LOC_Os02g33710, LOC_Os02g33820, LOC_Os02g34250, LOC_Os02g34270, LOC_Os02g34410, LOC_Os02g34430, LOC_Os02g34560, LOC_Os02g34650, LOC_Os02g35039, LOC_Os02g35329, LOC_Os02g35770, LOC_Os02g35950, LOC_Os02g36340, LOC_Os02g36550, LOC_Os02g36974, LOC_Os02g37030,
LOC_Os02g37060, LOC_Os02g37180, LOC_Os02g37290, LOC_Os02g37300, LOC_Os02g37320, LOC_Os02g37330, LOC_Os02g37430, LOC_Os02g37480, LOC_Os02g37490, LOC_Os02g37830, LOC_Os02g37880, LOC_Os02g37940, LOC_Os02g38050, LOC_Os02g38080, LOC_Os02g38190, LOC_Os02g38210, LOC_Os02g38300, LOC_Os02g38386, LOC_Os02g38840, LOC_Os02g38980, LOC_Os02g39180, LOC_Os02g39290, LOC_Os02g39550, LOC_Os02g39570, LOC_Os02g39580,
LOC_Os02g39630, LOC_Os02g39730, LOC_Os02g39910, LOC_Os02g39930, LOC_Os02g40080, LOC_Os02g40110, LOC_Os02g40260, LOC_Os02g41500, LOC_Os02g41590, LOC_Os02g41630, LOC_Os02g41860, LOC_Os02g41954, LOC_Os02g41990, LOC_Os02g42290, LOC_Os02g42314, LOC_Os02g42320, LOC_Os02g42374, LOC_Os02g42450, LOC_Os02g42590, LOC_Os02g42700, LOC_Os02g42740, LOC_Os02g42990, LOC_Os02g43590, LOC_Os02g43600, LOC_Os02g43660,
LOC_Os02g43670, LOC_Os02g43700, LOC_Os02g43850, LOC_Os02g43900, LOC_Os02g43930, LOC_Os02g44220, LOC_Os02g44320, LOC_Os02g44630, LOC_Os02g44780, LOC_Os02g44820, LOC_Os02g44870, LOC_Os02g45225, LOC_Os02g45380, LOC_Os02g45420, LOC_Os02g45540, LOC_Os02g45760, LOC_Os02g45810, LOC_Os02g45870, LOC_Os02g45930, LOC_Os02g46030, LOC_Os02g46473, LOC_Os02g46610, LOC_Os02g46640, LOC_Os02g46660, LOC_Os02g46850,
LOC_Os02g46910, LOC_Os02g46930, LOC_Os02g47000, LOC_Os02g47010, LOC_Os02g47190, LOC_Os02g47410, LOC_Os02g47470, LOC_Os02g47620, LOC_Os02g47780, LOC_Os02g47840, LOC_Os02g47880, LOC_Os02g47970, LOC_Os02g48140, LOC_Os02g48150, LOC_Os02g48670, LOC_Os02g48710, LOC_Os02g48870, LOC_Os02g48900, LOC_Os02g48980, LOC_Os02g49230, LOC_Os02g49520, LOC_Os02g49720, LOC_Os02g49980, LOC_Os02g50130, LOC_Os02g50200,
LOC_Os02g50210, LOC_Os02g50290, LOC_Os02g50350, LOC_Os02g50404, LOC_Os02g50470, LOC_Os02g50570, LOC_Os02g50600, LOC_Os02g50810, LOC_Os02g50840, LOC_Os02g50860, LOC_Os02g51030, LOC_Os02g51300, LOC_Os02g51414, LOC_Os02g51430, LOC_Os02g51470, LOC_Os02g51500, LOC_Os02g51620, LOC_Os02g51710, LOC_Os02g51730, LOC_Os02g51740, LOC_Os02g51790, LOC_Os02g51850, LOC_Os02g51930, LOC_Os02g51970, LOC_Os02g52010,
LOC_Os02g52040, LOC_Os02g52140, LOC_Os02g52170, LOC_Os02g52210, LOC_Os02g52270, LOC_Os02g52410, LOC_Os02g52480, LOC_Os02g52670, LOC_Os02g52744, LOC_Os02g52770, LOC_Os02g52910, LOC_Os02g52940, LOC_Os02g53130, LOC_Os02g53160, LOC_Os02g53180, LOC_Os02g53320, LOC_Os02g53330, LOC_Os02g53410, LOC_Os02g53750, LOC_Os02g54080, LOC_Os02g54160, LOC_Os02g54624, LOC_Os02g54650, LOC_Os02g54820, LOC_Os02g54980,
LOC_Os02g54990, LOC_Os02g55080, LOC_Os02g55300, LOC_Os02g55320, LOC_Os02g55430, LOC_Os02g55560, LOC_Os02g55590, LOC_Os02g55600, LOC_Os02g55610, LOC_Os02g55640, LOC_Os02g55870, LOC_Os02g55880, LOC_Os02g55980, LOC_Os02g56014, LOC_Os02g56030, LOC_Os02g56250, LOC_Os02g56310, LOC_Os02g56460, LOC_Os02g56480, LOC_Os02g56530, LOC_Os02g56560, LOC_Os02g56680, LOC_Os02g56840, LOC_Os02g57150, LOC_Os02g57240,
LOC_Os02g57250, LOC_Os02g57260, LOC_Os02g57280, LOC_Os02g57400, LOC_Os02g57510, LOC_Os02g57560, LOC_Os02g57670, LOC_Os02g57854, LOC_Os02g58010, LOC_Os02g58020, LOC_Os02g58080, LOC_Os02g58554, LOC_Os02g58560, LOC_Os02g58730, LOC_Os03g01130, LOC_Os03g01150, LOC_Os03g01660, LOC_Os03g01750, LOC_Os03g01810, LOC_Os03g01910, LOC_Os03g01940, LOC_Os03g02040, LOC_Os03g02070, LOC_Os03g02080, LOC_Os03g02260,
LOC_Os03g02270, LOC_Os03g02514, LOC_Os03g02530, LOC_Os03g02544, LOC_Os03g02550, LOC_Os03g02680, LOC_Os03g02685, LOC_Os03g02730, LOC_Os03g02874, LOC_Os03g02960, LOC_Os03g03020, LOC_Os03g03034, LOC_Os03g03130, LOC_Os03g03150, LOC_Os03g03164, LOC_Os03g03290, LOC_Os03g03334, LOC_Os03g03360, LOC_Os03g03570, LOC_Os03g03640, LOC_Os03g03700, LOC_Os03g03770, LOC_Os03g03910, LOC_Os03g03980, LOC_Os03g04000,
LOC_Os03g04020, LOC_Os03g04080, LOC_Os03g04440, LOC_Os03g04570, LOC_Os03g04590, LOC_Os03g04890, LOC_Os03g05280, LOC_Os03g05290, LOC_Os03g05334, LOC_Os03g05570, LOC_Os03g05740, LOC_Os03g05760, LOC_Os03g06040, LOC_Os03g06200, LOC_Os03g06240, LOC_Os03g06350, LOC_Os03g06390, LOC_Os03g06570, LOC_Os03g06580, LOC_Os03g06620, LOC_Os03g07130, LOC_Os03g07170, LOC_Os03g07300, LOC_Os03g07570, LOC_Os03g07650,
LOC_Os03g07960, LOC_Os03g07990, LOC_Os03g08020, LOC_Os03g08050, LOC_Os03g08080, LOC_Os03g08170, LOC_Os03g08250, LOC_Os03g08470, LOC_Os03g08490, LOC_Os03g08500, LOC_Os03g08580, LOC_Os03g08600, LOC_Os03g08624, LOC_Os03g08710, LOC_Os03g08754, LOC_Os03g08834, LOC_Os03g08900, LOC_Os03g09080, LOC_Os03g09140, LOC_Os03g09170, LOC_Os03g09210, LOC_Os03g09220, LOC_Os03g09280, LOC_Os03g09290, LOC_Os03g09880,
LOC_Os03g10050, LOC_Os03g10060, LOC_Os03g10140, LOC_Os03g10200, LOC_Os03g10210, LOC_Os03g10250, LOC_Os03g10320, LOC_Os03g10510, LOC_Os03g10640, LOC_Os03g10860, LOC_Os03g10870, LOC_Os03g11100, LOC_Os03g11210, LOC_Os03g11290, LOC_Os03g11300, LOC_Os03g11320, LOC_Os03g11330, LOC_Os03g11360, LOC_Os03g11520, LOC_Os03g11550, LOC_Os03g11560, LOC_Os03g11590, LOC_Os03g11650, LOC_Os03g11910, LOC_Os03g12020,
LOC_Os03g12030, LOC_Os03g12110, LOC_Os03g12238, LOC_Os03g12250, LOC_Os03g12290, LOC_Os03g12350, LOC_Os03g12370, LOC_Os03g12510, LOC_Os03g12630, LOC_Os03g12879, LOC_Os03g12990, LOC_Os03g13050, LOC_Os03g13140, LOC_Os03g13200, LOC_Os03g13300, LOC_Os03g13460, LOC_Os03g13540, LOC_Os03g13600, LOC_Os03g13740, LOC_Os03g13810, LOC_Os03g14150, LOC_Os03g14170, LOC_Os03g14180, LOC_Os03g14250, LOC_Os03g14450,
LOC_Os03g14570, LOC_Os03g14590, LOC_Os03g14800, LOC_Os03g14880, LOC_Os03g14990, LOC_Os03g15050, LOC_Os03g15080, LOC_Os03g15460, LOC_Os03g15530, LOC_Os03g15590, LOC_Os03g15720, LOC_Os03g15780, LOC_Os03g15850, LOC_Os03g15910, LOC_Os03g16020, LOC_Os03g16030, LOC_Os03g16040, LOC_Os03g16140, LOC_Os03g16150, LOC_Os03g16260, LOC_Os03g16470, LOC_Os03g16610, LOC_Os03g16670, LOC_Os03g16700, LOC_Os03g16800,
LOC_Os03g16860, LOC_Os03g16920, LOC_Os03g16980, LOC_Os03g17000, LOC_Os03g17180, LOC_Os03g17350, LOC_Os03g17470, LOC_Os03g17480, LOC_Os03g17580, LOC_Os03g17690, LOC_Os03g17790, LOC_Os03g18030, LOC_Os03g18070, LOC_Os03g18120, LOC_Os03g18130, LOC_Os03g18150, LOC_Os03g18180, LOC_Os03g18220, LOC_Os03g18420, LOC_Os03g18510, LOC_Os03g18550, LOC_Os03g18590, LOC_Os03g18640, LOC_Os03g18680, LOC_Os03g18690,
LOC_Os03g18740, LOC_Os03g18820, LOC_Os03g18850, LOC_Os03g18910, LOC_Os03g19020, LOC_Os03g19220, LOC_Os03g19270, LOC_Os03g19380, LOC_Os03g19580, LOC_Os03g19680, LOC_Os03g19970, LOC_Os03g20100, LOC_Os03g20120, LOC_Os03g20180, LOC_Os03g20210, LOC_Os03g20290, LOC_Os03g20380, LOC_Os03g20470, LOC_Os03g20600, LOC_Os03g20670, LOC_Os03g20720, LOC_Os03g20780, LOC_Os03g20949, LOC_Os03g21030, LOC_Os03g21040,
LOC_Os03g21210, LOC_Os03g21370, LOC_Os03g21380, LOC_Os03g21664, LOC_Os03g21840, LOC_Os03g21890, LOC_Os03g22020, LOC_Os03g22370, LOC_Os03g22510, LOC_Os03g22780, LOC_Os03g22790, LOC_Os03g22800, LOC_Os03g22820, LOC_Os03g22890, LOC_Os03g22950, LOC_Os03g23010, LOC_Os03g24040, LOC_Os03g24060, LOC_Os03g24100, LOC_Os03g24184, LOC_Os03g24339, LOC_Os03g24600, LOC_Os03g25050, LOC_Os03g25070, LOC_Os03g25270,
LOC_Os03g25330, LOC_Os03g25400, LOC_Os03g25720, LOC_Os03g25790, LOC_Os03g26450, LOC_Os03g26820, LOC_Os03g26910, LOC_Os03g26970, LOC_Os03g27080, LOC_Os03g27290, LOC_Os03g27310, LOC_Os03g27590, LOC_Os03g27840, LOC_Os03g28080, LOC_Os03g28160, LOC_Os03g29180, LOC_Os03g29184, LOC_Os03g29190, LOC_Os03g29240, LOC_Os03g29250, LOC_Os03g29850, LOC_Os03g30000, LOC_Os03g30130, LOC_Os03g30430, LOC_Os03g30550,
LOC_Os03g31300, LOC_Os03g31679, LOC_Os03g31839, LOC_Os03g32160, LOC_Os03g32314, LOC_Os03g32420, LOC_Os03g32499, LOC_Os03g32580, LOC_Os03g32790, LOC_Os03g34040, LOC_Os03g36080, LOC_Os03g36750, LOC_Os03g36960, LOC_Os03g37010, LOC_Os03g37864, LOC_Os03g37984, LOC_Os03g38359, LOC_Os03g38520, LOC_Os03g38730, LOC_Os03g38790, LOC_Os03g39000, LOC_Os03g39610, LOC_Os03g39710, LOC_Os03g40270, LOC_Os03g40670,
LOC_Os03g40830, LOC_Os03g40920, LOC_Os03g41200, LOC_Os03g41460, LOC_Os03g42110, LOC_Os03g42130, LOC_Os03g42630, LOC_Os03g43570, LOC_Os03g43650, LOC_Os03g43720, LOC_Os03g43750, LOC_Os03g44010, LOC_Os03g44560, LOC_Os03g44620, LOC_Os03g44710, LOC_Os03g44740, LOC_Os03g44820, LOC_Os03g45220, LOC_Os03g45250, LOC_Os03g45344, LOC_Os03g45370, LOC_Os03g45390, LOC_Os03g45619, LOC_Os03g45779, LOC_Os03g45850,
LOC_Os03g45920, LOC_Os03g45960, LOC_Os03g46060, LOC_Os03g46150, LOC_Os03g46180, LOC_Os03g46390, LOC_Os03g46460, LOC_Os03g47280, LOC_Os03g47740, LOC_Os03g47790, LOC_Os03g47960, LOC_Os03g48110, LOC_Os03g48380, LOC_Os03g48390, LOC_Os03g48710, LOC_Os03g48810, LOC_Os03g48820, LOC_Os03g48930, LOC_Os03g49150, LOC_Os03g49430, LOC_Os03g49440, LOC_Os03g49490, LOC_Os03g49510, LOC_Os03g49700, LOC_Os03g49710,
LOC_Os03g50440, LOC_Os03g50480, LOC_Os03g50490, LOC_Os03g50510, LOC_Os03g50540, LOC_Os03g50590, LOC_Os03g50940, LOC_Os03g50960, LOC_Os03g50970, LOC_Os03g51140, LOC_Os03g51250, LOC_Os03g51380, LOC_Os03g51390, LOC_Os03g51440, LOC_Os03g51470, LOC_Os03g51479, LOC_Os03g51530, LOC_Os03g51640, LOC_Os03g51650, LOC_Os03g51740, LOC_Os03g51950, LOC_Os03g52020, LOC_Os03g52370, LOC_Os03g52380, LOC_Os03g52390,
LOC_Os03g52450, LOC_Os03g52490, LOC_Os03g52630, LOC_Os03g52720, LOC_Os03g52730, LOC_Os03g52770, LOC_Os03g52860, LOC_Os03g53070, LOC_Os03g53150, LOC_Os03g53200, LOC_Os03g53270, LOC_Os03g53340, LOC_Os03g53360, LOC_Os03g53400, LOC_Os03g53590, LOC_Os03g53650, LOC_Os03g53660, LOC_Os03g53800, LOC_Os03g53980, LOC_Os03g54050, LOC_Os03g54920, LOC_Os03g55070, LOC_Os03g55150, LOC_Os03g55430, LOC_Os03g55720,
LOC_Os03g55800, LOC_Os03g55850, LOC_Os03g55870, LOC_Os03g55930, LOC_Os03g55950, LOC_Os03g56060, LOC_Os03g56190, LOC_Os03g56300, LOC_Os03g56310, LOC_Os03g56380, LOC_Os03g56540, LOC_Os03g56670, LOC_Os03g56790, LOC_Os03g56820, LOC_Os03g56860, LOC_Os03g56900, LOC_Os03g56944, LOC_Os03g56950, LOC_Os03g57040, LOC_Os03g57110, LOC_Os03g57200, LOC_Os03g57349, LOC_Os03g57420, LOC_Os03g57460, LOC_Os03g57545,
LOC_Os03g57580, LOC_Os03g57640, LOC_Os03g57880, LOC_Os03g57900, LOC_Os03g57910, LOC_Os03g57970, LOC_Os03g57980, LOC_Os03g57990, LOC_Os03g58040, LOC_Os03g58050, LOC_Os03g58090, LOC_Os03g58110, LOC_Os03g58130, LOC_Os03g58150, LOC_Os03g58580, LOC_Os03g58630, LOC_Os03g58740, LOC_Os03g58900, LOC_Os03g58980, LOC_Os03g59170, LOC_Os03g59180, LOC_Os03g59220, LOC_Os03g59310, LOC_Os03g59360, LOC_Os03g59390,
LOC_Os03g59720, LOC_Os03g59740, LOC_Os03g60090, LOC_Os03g60100, LOC_Os03g60210, LOC_Os03g60340, LOC_Os03g60350, LOC_Os03g60530, LOC_Os03g60560, LOC_Os03g60570, LOC_Os03g60580, LOC_Os03g60740, LOC_Os03g60820, LOC_Os03g60840, LOC_Os03g60850, LOC_Os03g60870, LOC_Os03g60900, LOC_Os03g60920, LOC_Os03g61090, LOC_Os03g61140, LOC_Os03g61150, LOC_Os03g61200, LOC_Os03g61210, LOC_Os03g61240, LOC_Os03g61260,
LOC_Os03g61360, LOC_Os03g61490, LOC_Os03g61740, LOC_Os03g61810, LOC_Os03g61960, LOC_Os03g61970, LOC_Os03g62020, LOC_Os03g62090, LOC_Os03g62200, LOC_Os03g62430, LOC_Os03g62480, LOC_Os03g62490, LOC_Os03g62630, LOC_Os03g63020, LOC_Os03g63140, LOC_Os03g63270, LOC_Os03g63370, LOC_Os03g63390, LOC_Os03g63420, LOC_Os03g63450, LOC_Os03g63480, LOC_Os03g63510, LOC_Os03g63540, LOC_Os03g63700, LOC_Os03g63760,
LOC_Os03g63860, LOC_Os03g63940, LOC_Os03g63950, LOC_Os03g63999, LOC_Os03g64060, LOC_Os03g64250, LOC_Os03g64300, LOC_Os03g64320, LOC_Os04g01250, LOC_Os04g01300, LOC_Os04g01490, LOC_Os04g01500, LOC_Os04g01540, LOC_Os04g01570, LOC_Os04g01740, LOC_Os04g01960, LOC_Os04g02050, LOC_Os04g02354, LOC_Os04g02530, LOC_Os04g02820, LOC_Os04g02830, LOC_Os04g03920, LOC_Os04g06520, LOC_Os04g08280, LOC_Os04g08550,
LOC_Os04g08740, LOC_Os04g09570, LOC_Os04g10010, LOC_Os04g10060, LOC_Os04g10400, LOC_Os04g12560, LOC_Os04g12720, LOC_Os04g12970, LOC_Os04g13210, LOC_Os04g14790, LOC_Os04g15690, LOC_Os04g16450, LOC_Os04g16722, LOC_Os04g16732, LOC_Os04g16734, LOC_Os04g16764, LOC_Os04g16830, LOC_Os04g16866, LOC_Os04g16874, LOC_Os04g16970, LOC_Os04g17050, LOC_Os04g17100, LOC_Os04g17479, LOC_Os04g19684, LOC_Os04g20280,
LOC_Os04g21600, LOC_Os04g21710, LOC_Os04g21950, LOC_Os04g23140, LOC_Os04g23580, LOC_Os04g23820, LOC_Os04g26834, LOC_Os04g26910, LOC_Os04g27060, LOC_Os04g28180, LOC_Os04g28390, LOC_Os04g28420, LOC_Os04g29920, LOC_Os04g30010, LOC_Os04g30760, LOC_Os04g31010, LOC_Os04g31340, LOC_Os04g31520, LOC_Os04g31900, LOC_Os04g31924, LOC_Os04g32030, LOC_Os04g32270, LOC_Os04g32320, LOC_Os04g32480, LOC_Os04g32590,
LOC_Os04g32620, LOC_Os04g32650, LOC_Os04g32950, LOC_Os04g33110, LOC_Os04g33440, LOC_Os04g33590, LOC_Os04g33760, LOC_Os04g33830, LOC_Os04g33870, LOC_Os04g33880, LOC_Os04g33920, LOC_Os04g34170, LOC_Os04g34600, LOC_Os04g35100, LOC_Os04g35220, LOC_Os04g35410, LOC_Os04g35534, LOC_Os04g35560, LOC_Os04g35570, LOC_Os04g35840, LOC_Os04g35920, LOC_Os04g36750, LOC_Os04g36810, LOC_Os04g37430, LOC_Os04g37490,
LOC_Os04g37550, LOC_Os04g37670, LOC_Os04g37740, LOC_Os04g37770, LOC_Os04g37790, LOC_Os04g37880, LOC_Os04g37904, LOC_Os04g38330, LOC_Os04g38390, LOC_Os04g38410, LOC_Os04g38480, LOC_Os04g38520, LOC_Os04g38540, LOC_Os04g38610, LOC_Os04g38750, LOC_Os04g38870, LOC_Os04g38900, LOC_Os04g38910, LOC_Os04g38950, LOC_Os04g39010, LOC_Os04g39020, LOC_Os04g39040, LOC_Os04g39080, LOC_Os04g39110, LOC_Os04g39150,
LOC_Os04g39350, LOC_Os04g39360, LOC_Os04g39440, LOC_Os04g40630, LOC_Os04g40680, LOC_Os04g40700, LOC_Os04g40730, LOC_Os04g40950, LOC_Os04g41150, LOC_Os04g41160, LOC_Os04g41310, LOC_Os04g41340, LOC_Os04g41460, LOC_Os04g41470, LOC_Os04g41500, LOC_Os04g41540, LOC_Os04g42020, LOC_Os04g42134, LOC_Os04g42470, LOC_Os04g42620, LOC_Os04g42910, LOC_Os04g42920, LOC_Os04g43160, LOC_Os04g43440, LOC_Os04g43650,
LOC_Os04g43680, LOC_Os04g43760, LOC_Os04g43800, LOC_Os04g43824, LOC_Os04g44300, LOC_Os04g44354, LOC_Os04g44400, LOC_Os04g44500, LOC_Os04g44510, LOC_Os04g44530, LOC_Os04g44650, LOC_Os04g44820, LOC_Os04g44830, LOC_Os04g44900, LOC_Os04g45070, LOC_Os04g45090, LOC_Os04g45130, LOC_Os04g45280, LOC_Os04g45370, LOC_Os04g45470, LOC_Os04g45480, LOC_Os04g45510, LOC_Os04g45590, LOC_Os04g45750, LOC_Os04g45910,
LOC_Os04g45920, LOC_Os04g45970, LOC_Os04g46120, LOC_Os04g46130, LOC_Os04g46160, LOC_Os04g46190, LOC_Os04g46220, LOC_Os04g46450, LOC_Os04g46830, LOC_Os04g46970, LOC_Os04g47180, LOC_Os04g47220, LOC_Os04g47250, LOC_Os04g47260, LOC_Os04g47310, LOC_Os04g47370, LOC_Os04g47420, LOC_Os04g47450, LOC_Os04g47620, LOC_Os04g47970, LOC_Os04g48050, LOC_Os04g48160, LOC_Os04g48270, LOC_Os04g48380, LOC_Os04g48790,
LOC_Os04g48840, LOC_Os04g48850, LOC_Os04g49160, LOC_Os04g49370, LOC_Os04g49450, LOC_Os04g49460, LOC_Os04g49680, LOC_Os04g49940, LOC_Os04g49954, LOC_Os04g49980, LOC_Os04g50216, LOC_Os04g50970, LOC_Os04g51150, LOC_Os04g51160, LOC_Os04g51560, LOC_Os04g51580, LOC_Os04g51690, LOC_Os04g51770, LOC_Os04g51780, LOC_Os04g51830, LOC_Os04g51940, LOC_Os04g51980, LOC_Os04g52000, LOC_Os04g52090, LOC_Os04g52130,
LOC_Os04g52180, LOC_Os04g52260, LOC_Os04g52370, LOC_Os04g52450, LOC_Os04g52504, LOC_Os04g52550, LOC_Os04g52670, LOC_Os04g52684, LOC_Os04g52700, LOC_Os04g52730, LOC_Os04g52800, LOC_Os04g52830, LOC_Os04g52900, LOC_Os04g53210, LOC_Os04g53230, LOC_Os04g53240, LOC_Os04g54220, LOC_Os04g54230, LOC_Os04g54300, LOC_Os04g54430, LOC_Os04g54564, LOC_Os04g54800, LOC_Os04g54810, LOC_Os04g54830, LOC_Os04g54870,
LOC_Os04g55060, LOC_Os04g55159, LOC_Os04g55220, LOC_Os04g55410, LOC_Os04g55510, LOC_Os04g55850, LOC_Os04g55920, LOC_Os04g55970, LOC_Os04g56030, LOC_Os04g56290, LOC_Os04g56309, LOC_Os04g56400, LOC_Os04g56430, LOC_Os04g56470, LOC_Os04g56520, LOC_Os04g56530, LOC_Os04g56654, LOC_Os04g56730, LOC_Os04g56740, LOC_Os04g57210, LOC_Os04g57280, LOC_Os04g57300, LOC_Os04g57370, LOC_Os04g57700, LOC_Os04g57720,
LOC_Os04g57810, LOC_Os04g58090, LOC_Os04g58110, LOC_Os04g58160, LOC_Os04g58190, LOC_Os04g58280, LOC_Os04g58580, LOC_Os04g58730, LOC_Os04g58760, LOC_Os04g58800, LOC_Os04g58840, LOC_Os04g58920, LOC_Os04g58970, LOC_Os04g59060, LOC_Os04g59150, LOC_Os04g59420, LOC_Os04g59494, LOC_Os04g59610, LOC_Os05g01030, LOC_Os05g01050, LOC_Os05g01110, LOC_Os05g01140, LOC_Os05g01270, LOC_Os05g01280, LOC_Os05g01290,
LOC_Os05g01444, LOC_Os05g01710, LOC_Os05g01730, LOC_Os05g01940, LOC_Os05g01950, LOC_Os05g02020, LOC_Os05g02060, LOC_Os05g02140, LOC_Os05g02200, LOC_Os05g02220, LOC_Os05g02250, LOC_Os05g02310, LOC_Os05g02450, LOC_Os05g02520, LOC_Os05g02530, LOC_Os05g02750, LOC_Os05g02780, LOC_Os05g02820, LOC_Os05g02890, LOC_Os05g02990, LOC_Os05g03140, LOC_Os05g03150, LOC_Os05g03190, LOC_Os05g03480, LOC_Os05g03610

Plant Ontology: PO:0006025
